segment polarity phenotype
Drosophila melanogaster, FlyBase phenotype annotations (phenotypic class, or the anatomical structure affected)

Embryonic/larval segmentation phenotype in which some fraction of each segment (along the anterior-posterior axis) is deleted and replaced by a mirror image duplication of the remaining part of the segment.

Identifier: FBcv:0000702
Parent terms: is a embryonic/larval segmentation phenotype
Aspect: phenotypic class

Genes whose perturbation gives this phenotype (27):
- arm (armadillo): arm<5> PMID:2261639; arm<4> (embryonic stage) PMID:2261639; arm<4> (embryonic stage) PMID:1879348; 40 more
- arr (arrow): arr<2> (embryonic stage) PMID:25848770
- dally (division abnormally delayed): dally<ΔP-188> (germline clone) PMID:10421372; dally<06464> (germline clone) PMID:10421372; dally<ΔP-527> PMID:10421371; 1 more
- disp (dispatched): disp<S037707> (embryonic stage, recessive, rescuable maternal effect) PMID:10619433
- dlp (dally-like): dlp<A187> (embryonic stage, non-rescuable maternal effect) PMID:14729575
- dsh (dishevelled): dsh<3> (embryonic stage, maternal effect) PMID:25848770; dsh<3> (germline clone) PMID:2499512
- frc (fringe connection): frc<00073> (embryonic stage, recessive, rescuable maternal effect) PMID:11533660; frc<10098> (embryonic stage, recessive, rescuable maternal effect) PMID:11533660; frc<R29> (embryonic stage, germline clone, recessive) PMID:11533661
- fu (fused): fu<1> (germline clone) PMID:2499512
- hh (hedgehog): hh<AC> PMID:10619433; hh<AC> PMID:14602684; hh<1582> (embryonic stage, recessive) PMID:11063695; 2 more
- Hmgcr (HMG Coenzyme A reductase): Hmgcr<26.31>; Hmgcr<11.57>
- Klp64D (Kinesin-like protein at 64D): Klp64D<k33> PMID:25063455; Klp64D<k1> PMID:25063455
- lgs (legless): lgs<20F> (germline clone, larval stage) PMID:11955446; lgs<17E> (germline clone) PMID:11955446
- odd (odd skipped): odd<5> (embryonic stage 12) PMID:22114271
- Ostgamma (Oligosaccharide transferase gamma subunit): Ostγ<Δ239> (germline clone, maternal effect) PMID:29959918
- pan (pangolin): pan<2> (embryonic stage, rescuable maternal effect) PMID:12730381; pan<13> PMID:9039917
- por (porcupine): por<15175> (germline clone, rescuable maternal effect); por<PB16> PMID:8985181
- ptc (patched): ptc<unspecified> (embryonic stage, recessive)
- pygo (pygopus): pygo<F15> (maternal effect) PMID:12163411; pygo<F66> (maternal effect) PMID:12163411; pygo<F107> (rescuable maternal effect) PMID:12163411; 1 more
- rasp (rasp): rasp<S050006a> PMID:11486055; rasp<7F21> (germline clone, recessive) PMID:11861468; rasp<9B15> (germline clone, recessive) PMID:11861468; 1 more
- sau (sauron): sau<1164A4> (germline clone) PMID:23720043
- sfl (sulfateless): sfl<unspecified> PMID:10421372
- sgl (sugarless): sgl<08310> (germline clone) PMID:9342049; sgl<08310> (partially, recessive, rescuable maternal effect) PMID:9342049
- slp1 (sloppy paired 1): slp1<05965> (embryonic stage 12) PMID:22114271
- smo (smoothened): smo<3> (recessive, cold sensitive) PMID:8706127; smo<3> (cold sensitive) PMID:8706127; smo<2> (cold sensitive) PMID:8706127; 3 more
- ttv (tout-velu): ttv<02055> (germline clone, rescuable maternal effect) PMID:15056609
- wg (wingless): wg<Gla-PRev> (recessive) PMID:9986731; wg<rO216> (recessive) PMID:9986731; wg<rO727> (embryonic stage, recessive) PMID:8846894; 12 more
- wls (wntless): wls<evi-2> (embryonic stage, maternal effect) PMID:16678096; wls<2> (maternal effect) PMID:16678095
